# Cerebral_cortex (part 3 of 6)

Organism: Homo sapiens
Source: Enrichr library Jensen TISSUES
Set type: genes or proteins expressed in a tissue or cell type
Resource: http://tissues.jensenlab.org/

Genes, continued:
CFAP126, TRIM32, SLC35E2A, SCO2, GYPC, MRM1, ALPK2, DBF4B, RAB20, Q7Z2V2, TRPM5, CIPC, OSTC, CNN3, AP1M1, IFFO2, INTU, RPS4Y1, CASS4, RGPD8, GSX1, NHERF2, MKNK1, TIMM10B, MUC3A,
PLEKHN1, TEX22, PAPSS2, RNPEP, ATP2B4, COL5A1, JPT2, POLR1F, RBBP9, EFCAB7, MRPL57, HELT, TIMP1, SNX25, KRABD2, SAMM50, C1ORF134, CD300C, COPA, MMD, SLC43A2, PFDN5, TBR1, DRC10, ZNF812P,
ITGAX, DIPK1A, ECHDC1, MUCL3, UBE3A, MASP2, ERO1A, FGF19, DHX34, SIRPA, HSDL2, CALHM1, AUP1, CCDC82, TRIM56, PRCP, EXD3, GNB1L, TMEM126B, NDUFAB1, C2orf80, FAM184B, IL34, POLR2C, LILRA4,
SLC7A6OS, AAMP, ATP5F1E, HENMT1, COPE, PEX11A, MON1A, SLX4, TNFRSF9, DNAJC4, CCNH, C17orf78, AXL, GSTO2, VCX2, KCNQ4, DCAF6, OR51T1, CLXN, ZNF250, EZH2, MPHOSPH9, KLB, SRR, EPRS1,
AOC2, SRRD, NPAS1, SRGAP3, LMO7, TMEM132B, KCTD5, TREX1, APEX2, KBTBD2, ANKS1A, POLR1B, ABHD8, A8MW02, PSME3, SLC37A2, CSE1L, DHX30, ZNF543, SLC39A11, KLHL9, MED10, HIPK4, LSM3, SSPN,
OAZ3, FAM53B, PLIN1, LAPTM5, TRIM3, KCNT2, RIBC2, ANGPTL2, EMP1, DYNLRB2, PPIL4, OPTN, ZNF202, UBB, ST7, C1orf216, EHD1, SCNN1D, GPCPD1, CSRNP1, KDR, GANAB, ZNF33B, MORC4, CPTP,
AKIP1, NKTR, TRIM46, MT-ND5, PCDHB10, DCP1B, ALOX5AP, SEPTIN12, TIMM13, CBX8, MCPH1, MOB1B, PLSCR1, UBL4B, KAT14, TBC1D5, AGPS, FAM9A, EPOP, RAB19, SIRT3, MED8, RNF213, NEK11, TBC1D20,
NLRP9, POLR2D, LINC01599, PLEKHF1, ICA1L, SPATA6, VAT1L, IFT172, ZC3H12C, GSTZ1, SORD, NFIL3, GHDC, DEPDC4, LSM10, PTPRT, TREML4, PRKACA, PIP4P2, ALLC, OGDHL, CNTRL, PABPC4, ROMO1, MAP4K4,
LRG1, TMEM41A, ADGRG4, RPRML, MFAP2, ZDHHC21, RAB7A, EIF1AY, C11orf52, VIM, LDHAL6B, EZH1, CNTN4, ARHGAP12, SBNO2, JPH3, POTEE, SUPT7L, SYNCRIP, CCDC107, CFAP65, TRIML1, SERINC1, ORC4, SEC23IP,
HOMER1, NDUFB6, IMMT, ATF2, PDXDC1, RNF6, LRAT, HRH3, GSAP, A2BGT6, BAIAP2L2, PRMT1, CTNNA2, TEX264, CLSTN1, HAGH, Q8NAS8, LAMB4, ZNF595, DCAF10, VPS36, NPC1, CFAP74, SERPINE2, WWTR1,
I3L0F6, MACF1, RHOQ, MYRF, CLEC2D, PRAMEF7, CADM4, C9orf72, TRIM71, EIF3J, PHC3, HLTF, RABEP2, CBR1, PTPN1, GUF1, GALM, CA10, SLC12A1, RABL2A, ITGAL, CCDC88B, GPC2, RASA4B, OR9K2,
WNT9B, KRT17, GTPBP3, PDE6D, RAB31, ARIH2, KDM6A, MAPK1IP1L, MAPKBP1, CYP4F11, LNPEP, MSH2, ZEB2, EIF2B3, F7, HOOK1, VPS53, B3GNT1, GALNT1, PLCD4, CSTF3, BOLL, RHEX, NLRP6, UNC13C,
SALL1, NTF3, PCMTD2, MRPL33, CCDC34, PDP1, DPAGT1, KLHDC9, PPP1R14D, SLC6A1, STXBP5, FTSJ1, SMPD4, C15orf61, ZNF45, UBL5, TGFBR1, POMP, PCSK1, BECN1, SIRAL2, OTP, H3BQZ7, MPI, SNCG,
FLAD1, ZNF551, TSPAN11, NPAS3, ZEB1, KCNJ11, MECR, SMTNL1, MCF2L2, ZNF696, TBX18, PIGM, DSTN, PCP4, CAB39L, DEDD2, GARRE1, TSEN15, PLEKHG4B, MGST1, LINC01555, SUN2, YP021, C10orf120, PPM1E,
TMCO6, SPMAP1, PPP6R1, FCRLB, C6orf136, AL592170, FOXK2, KRT222, FOXO4, TPP2, TFAP4, MYADML2, PRKAR1B, CIAO3, ZNF852, ADGRF5, RGMA, PIGW, PPM1H, RBMS2, CES4A, GNPDA1, DCK, CERCAM, PDIK1L,
NUP42, LGALS1, UBAP2, MBNL1, MYO19, ZDHHC15, ACOXL, GSTA3, SIRPB2, TSLIG3C, KIAA0319, CARD8, PAIP1, KLHL2, DEF8, ADGRG5, FBXO9, GUCY1A2, FMNL3, 61E3, GABPA, MORF4L1, SMYD3, S1PR1, CCDC9,
LINC03122, ZNF536, CLCNKA, TEX30, RPL3, MORC3, OTUD6B, ACRBP, CIMAP1A, Q5XPU7, TMTC1, CBLN3, A8MUH5, LIMS1, ZDHHC18, FUT3, PLRG1, WDR5B, BTBD19, SLF2, SYCP2L, UST, KDELR3, COX7A1, MPZL1,
LUZP1, HEXD, HMGXB4, HHEX, ZBTB7B, YAP1, KAT6B, SRSF5, CABIN1, ANKRD40, IFI16, PDZD2, IFIH1, SNX31, CCDC112, KIF26A, AMMECR1, CITED1, MCOLN2, TRAF5, COA7, MACROD1, BPHL, STXBP3, SH3PXD2A,
GRM2, TXNL4B, PAK2, SRP68, EML4, MYG1, RNF152, GPR180, PFKL, VEZF1, NT5DC1, TMEM67, ICOSLG, MGME1, GFM1, SPATA31E1, SYPL1, PDSS2, RBM28, RHOC, SHROOM2, FYCO1, SLC25A48, ZNF501, POP4,
MDFI, TRMT10C, UTS2B, ZNF407, TRUB1, DNAJB7, BRDT, MYO16, SH2D3C, RPL27, ATP13A1, CAPN15, DAZAP2, RMI1, PPP1R8, ARHGAP21, PIK3CD-AS1, GMPR2, C5orf52, MBD3L1, TCEAL3, PP13004, KIF5C, ZNF134, CDK16,
RAD52, ST3GAL4, ZNF559, MFSD12, CLTCL1, FAR1, UBALD1, DZIP1L, PRPSAP2, SOX11, GSTA2, TNFRSF10A, ZNF160, FBXL7, RFX4, TOP2B, TASP1, TBC1D21, TMEM237, HSPB3, PTK7, PRR4, NLRP8, KLHL28, KCNG2,
SIAH1, DBI, MYSM1, SMARCA5, TMEM45B, LTN1, PLXNA2, AMPD2, SOFU1, TRANK1, SMTN, ARID4A, PDE9A, NSG1, GTF2E1, CEMP1, TSKS, SMC6, PTPN5, USP45, WDR93, TMED1, PAX9, ERICH1, P4HA3,
ZP4, CRISP1, B4GALNT3, BMPR1A, EIF2S3, LYRM1, ZNF680, USP13, DDX31, EPC2, SP1, MICALL2, COL3A1, EDNRB, PPP1R3G, CTCF, GOLIM4, SMIM8, CFC1B, EXOSC6, MICOS10, KSR1, UBXN4, TMEM132A, NPY1R,
MMP23B, LRRC19, CFAP52, ZC3H12A, ADAMTS2, CADM3, SLC35G2, DTL, TIAM2, RNF32, PLPP7, BIRC2, SMAP2, MTHFSD, TMEM9B, C19orf48P, NEURL4, MRPL4, COP1, TMEM223, SYK, LGI4, PRORP, PIK3CB, C22orf23,
PICALM, GPR158, H2AC19, UPRT, REC8, ZKSCAN2, PYGL, MPV17L, SEMA7A, MAP3K6, ACOT8, DUT, OSTF1, NUP107, LSMEM1, TMEM86B, TMEM120B, NEXN, BEX1, GMEB1, CKAP4, ANGEL1, CAMSAP3, ERFE, MRPS16,
CRIPAK, SLC38A6, NR2F2, UVSSA, TMEM221, MYH9, PAQR4, GDA, UBN2, PDE3B, WRAP53, KIF20A, KDELR1, KIF21B, MLLT11, NFIB, UBE4A, RBP4, LGALS9, IBA57, ETFA, MYLK2, NAA25, PCBP2, KNL1,
MRPS5, IL12RB2, ADAMTSL4, SLC17A5, TPRKB, UIMC1, SDR39U1, PNPLA1, ENO1, CMTM6, CCSER1, XRRA1, FAM133B, H7BYR5, NEK6, MS4A4A, SPATC1, GP2, CRLF1, KANK1, SERPINA5, SAMD12, CD19, CGN, MT-ND4,
MRS2, RNF214, EPHA1, MAS1, PDE11A, MET, SKIC8, YWHAG, GEN1, C14orf180, PLEKHS1, DEMA1, CDR2, WDR88, CLNK, USP4, DNASE1L3, PLEKHA1, PARD6A, DHX8, RNF103, FN3K, MED30, PRKAA1, FAM163A,
ZNF791, PEX7, DDT, NR1H3, MED6, NUP133, WDR33, B3GLCT, PAFAH1B3, ZNF532, KCNQ3, EYA2, GPNMB, MTARC2, TYW1, CCDC15, ILDR2, ZFP42, H1-2, FRG2, PLA2G4C, TTC9B, PLEKHF2, MEIOSIN, TYW3,
KLHL42, PDCD6, NUPR1, TRDN, FBXO38, RSPO3, PRPF8, ALG14, PDZD9, ANKRD61, ARF5, KRTAP8-1, MEX3B, RC3H1, STXBP1, AGPAT2, NCS1, SLC25A12, GAL3ST1, SMYD4, C15orf32, COL8A2, CCDC50, PCBP4, RBSN,
ADARB1, PNMA3, INTS6, CUL3, SYT7, GMFB, RNLS, TPST1, TTLL11, DSG1, SLC35B3, RAD54L, VPS26B, SIDT1, PLA2G2A, FBXO28, SLC25A28, ZNF596, GPX7, SPEM2, VMA12, PRR7, SLC5A9, FAM180B, CWC22,
SCAND1, SNRPG, TYMP, LRRC39, ALPI, DDX55, CHKA, LYZL4, KLF7, ZNF189, SLC38A2, TCEAL7, CD99, PURG, UBAP2L, GAGE2A, CSGALNACT1, ADCY1, REEP3, FGR, ABCB10, SLC25A17, RSBN1, SEL1L, MKRN3,
FBXO44, SNRNP40, TMED5, DHRS7C, SAT1, TRPV2, ELOVL3, ANO7, KLHL11, BAG6, RNF34, B3GALT2, PPP5D1P, SPRYD7, A6NFM0, TRIM50, HS3ST5, CLIP4, SDK1, C6orf120, NOA1, AZIN1, UBE3C, AIFM2, HYAL4,
DHFR, GPS1, MYOZ2, TET3, CACNA1H, SIM2, BRCA1, ZSCAN16, FBXO22, AMER3, RGS9, TOR2A, OAT, NLRP2, RNF146, TCAIM, KCNK16, PDGFA, GTSF1, PLEKHA7, CASZ1, SPAM1, DTNA, GAR1, TNFSF18,
MSL2, MED28, SLFN11, PECR, STARD3NL, COL18A1, ROM1, Q9H3C3, RASA1, GSTM5, XTBD1, MSL1, MEX3D, GUCY2F, SLC10A7, TMEM200C, SEMA3G, SNORC, MYO5B, JADE2, WDR3, MAP2K1, ADGRB2, PAOX, DPYSL3,
ATP4B, GPR171, APPL2, TENM1, SFRP5, NOL4L, DYRK3, CLIP2, H2AC20, ZNG1B, PDK1, PTPN22, PKD2L1, SVIL, LIMCH1, RRH, DCDC2C, SOX15, NDUFS3, CDYL, LAMTOR4, CHD4, C1RL, RASAL1, TAF1D,
CCDC198, TIE1, MSRB1, PSD4, ZNF213, ST8SIA3, OR1Q1, CAMK2N1, SIN3A, TNFRSF13B, C2orf72, CCDC18, GSTA4, ANKUB1, ZFY, HSF4, KCNJ10, LLGL1, SLC30A4, ARPC4, COPS9, H2BC11, CD84, UBQLN2, RPS12,
SEMA6D, AAAS, ABLIM1, PCDH11Y, CPNE8, RPP40, CHPT1, JAKMIP1, ITGA7, CHST14, TRIM47, VKORC1, GALNT7, SYP, ADH7, GSR, MATCAP2, SYT8, CHRNA4, NUDT6, CROCC, PPM1J, METTL3, EPHA4, NEDD9,
PGLYRP3, RSPH9, LRFN3, KERA, ZNF333, UBE2NL, CASC3, KIAA1958, FUT6, GABRE, NARS1, ABHD5, CDH1, CFAP91, MGAT4B, CFAP161, EEF2K, TMEM132E, FDFT1, PRKAG1, SEMA4B, LARP6, MT-ND3, NDEL1, DLG3,
G3BP2, MYCBP, ZNF860, OTUD7B, FAM186A, NTN4, RNF182, RWDD4, RPIA, GOLPH3, NOX4, ANGPT2, EXOC6B, RAB3D, GGPS1, DBNL, KANSL2, SLC35E3, HELZ, FSD1L, TMBIM4, CACNA1D, RTN4IP1, FTSJ3, S1PR3,
RAB4BP, BMERB1, CENPT, TTLL6, PDK2, MLH1, INTS3, CRY1, GPR132, SREK1, PCGF6, ABCC5, SNX24, REG4, UCHL1, TLCD3B, PCSK6, PANK1, FKBP14, DGKE, PWWP2A, XPNPEP1, CA13, LIAS, VGLL3,
VASH1, RAB2B, KIT, CPXM1, LTBR, RXFP1, MFSD8, MAGEC1, MAGEA1, DKFZP667F0711, COPB1, MIEF2, CNTN6, ACAT1, PNMA1, PLN, SFTPC, MRPL53, BAHCC1, IP6K3, PNOC, PKP1, LYPD6, ZNF606, SYN1,
FEM1B, CASP16P, CLEC4M, MIER1, COASY, PPWD1, BARD1, DUSP19, CCDC81, PRDX5, WDTC1, PRRC1, CFAP97D1, TNS4, CAND2, PPDPF, CABP7, LKAAEAR1, HAT1, SLC22A5, ZBTB49, VOPP1, FBP2, ZNF561, LGALSL,
CACNA2D4, SULT1C2, AC002321, G5E942, KCTD8, DPH2, PRDM16, MARCHF4, FAM47E, HSPB7, TMTC2, AURKA, IGHMBP2, NMRAL1, LDHD, PMPCB, MAP3K7CL, IFT43, SLC9A7, CHML, LYVE1, ATG4C, ADH1A, ZNF217, MOCS3,
TRADD, ZSCAN25, MDH2, ARID2, EIF4G2, GDPGP1, IFTAP, DLX2, LTK, SLAMF9, BBS5, SLC2A4RG, GOLT1B, ZBED10P, CLEC3A, RGMB, FNDC7, PLIN3, DRC12, GADD45GIP1, PLK2, GSTO1, RDH13, TM4SF4, CCDC152,
ARNT2, ZSWIM7, ANKFN1, SUGT1, XPO7, MAPK8IP3, KAT2B, SCP2D1-AS1, DYNC2H1, USP54, LGALS7, DBT, SPATA33, USP48, DLX1, ELSPBP1, LYZ, TNNI1, PRKCZ, MFF, DYNLT5, OR4K15, BPTF, PAQR6, CPNE3,
ACKR3, NAP1L3, MTMR12, NR1D1, HAO2, GOSR1, AMER2, DIRAS2, PPEF1, CNTNAP3B, TENM2, HYI, GYG2, DMTF1, TNIP2, TMEM14C, PPEF2, ETFBKMT, MAP2, KLHDC8A, MTDH, FHAD1, TENT5C, ATXN7L2, MAML3,
CACNA1G, UNC5A, TEDC2, KLHL17, DCAF4, MRM3, MRPS12, TAF4B, WDCP, SAT2, MPC1, STPG4, KIF24, PLPPR4, SCCPDH, NRROS, FGL2, SEPTIN7, CPA5, DNAJC17, TCTN3, PTGFRN, PDE1B, CHST10, KRTAP9-4,
OSR2, GRIA1, GNPTAB, SCUBE1, PALM2AKAP2, RFK, MOV10L1, CD37, PILRB, RGS8, HTATIP2, TMEM167A, PARP8, CPA4, GSTM2, PLIN2, VCPKMT, RRM1, SGK1, B4GALT1, HPCAL1, EPHB4, EBI3, PRR14, ACSBG1,
MRPS25, PDE3A, CRISPLD1, C5orf58, DDX51, PDK3, DPY19L4, ACOX3, CDC42EP2, C12orf60, LEMD3, MKLN1, C22orf42, IFT140, GEMIN6, CELF1, GPT, AOAH, RALGAPB, STAB2, TMEM185A, GALNT11, LMAN1L, GLUD1, GATAD2A,
SNRPC, TOX, STT3B, NPM3, NMD3, TRAP1, DBH, FHIT, PCDH18, ARHGEF28, CYB5R1, TESMIN, SPEG, GTF3C2, CDH18, C1QTNF1, LLGL2, TRMT2B, CDC5L, HUS1, KMT2D, NOP16, ACTB, MAP7, ZNF121,
RAVER1, ZNF280A, PHLDB3, TUBB6, PARD6G, NEGR1, TCTN2, TTI2, TRPM2, LGR6, TTPA, SPAG7, PRKACG, EXOSC3, SLC16A2, IFNGR2, PTPN18, C19orf44, RCBTB1, ACTL7B, NALF1, TMSB4X, WHRN, PLEKHG3, CASP4,
ZNF667, INTS15, SNX9, SPEF2, HSPB2, FLYWCH2, DOK7, ITGA1, PSMB4, ACAD10, IL37, SLC46A1, HSPG2, TMEM156, MTMR4, ZNF473, ADAMTSL1, STT3A, OTULINL, ARF3, BLNK, GAS2L1, FKBP1C, PCIF1, OPHN1,
CTH, BTG3, AMOTL2, SELENBP1, ACSS3, DOK5, TNKS2, OR10Z1, PJVK, ST6GAL1, RNF181, ADCK1, TMEM74B, PAXX, XIAP, RBMS1, SBF1, TMEM220, ATRAID, MYH13, NLRP4, TRPM1, IFIT5, ROPN1B, FZD8,
MNDA, SIRT1, ERCC4, ALG2, GNPDA2, DOC2A, TNNT2, BHLHE23, PRIM1, MUC12, TBC1D14, TSPAN4, TTC22, PRKAB1, CDK5RAP3, CHP1, ZAR1L, PRR5L, MAN1A1, MDGA1, CEP164, GNRH2, ABCA1, SLC29A2, ZNF429,
SLC28A3, SLC47A1, VWC2L, MEX3C, TMEM190, CIAO2B, RAB41, OR8K1, GNAQ, PLD6, PARP4, PRPF39, SOAT1, SAP30L, WFDC9, UBTD1, LAPTM4B, ZNF568, MMP10, ACOT11, RBL2, LENG1, UVRAG, ZNF426, LRP6,
PHB2, REEP4, ASPH, ATP6AP2, CBFA2T2, LPIN2, FAM209A, NEK4, ABHD17B, TANC2, NMUR1, WBP2, MANF, TMEM248, FHL3, ATG16L2, PCDH20, GLRX5, LIPF, ORC3, POLR1D, PCGF1, TRMT2A, FLRT3, RABGAP1L,
ABCA5, SWI5, ALKBH5, ZNF395, ZNF136, ERP29, F13B, MTMR2, CEACAM4, ODF2L, SLC24A2, THG1L, ACBD4, NCLN, IFT81, ZNF624, ISLR2, PSG3, EZHIP, ARL5B, RHPN1, POLR2B, KLF17, GLYR1, MFAP1,
NPEPL1, MDGA2, TBC1D2, RPL4, RPL29, NPB, CNKSR1, OR8B4, EDEM1, USP8, KCNS1, NPHP4, PTDSS1, TMED8, TEX9, SYT2, PYCR1, TCHP, ACOD1, PTGES, SLC25A43, PLSCR5, C4orf33, STYXL2, SELENOK,
PRPF19, CGRRF1, LYG2, PTGR2, BCS1L, RAB3GAP2, SOD1, CP, RAB11FIP3, KLHL40, THEMIS2, LYL1, PRDM12, SUFU, STAT1, SCRN2, AHCYL1, PRKRIP1, TMA16, C20orf144, MTFR2, PABPC1, GTPBP2, NT5DC2, LRRN1,
TSC22D2, ARMC2, CLEC18B, CADM1, USP2, VWA5B1, FBXL12, DOK4, BRD8, GABRR2, SMPDL3B, RNF17, MRPL10, CMC1, PNPT1, GNMT, RCE1, LOH12CR2, ZNF589, FBXO6, GSK3A, NUDT19, PRSS3, PCDH19, KHDRBS2,
KIF2C, DUSP4, POLE4, MDH1B, NAT16, CHCHD3, ZNF154, SLCO5A1, MRPL22, LAMA4, PITX3, BEST3, TXNRD1, GALNT16, CFAP410, BIVM, GANC, CASTOR2, NR3C1, MLF2, SYNC, SPMIP5, PDLIM1, SLC39A3, ZNF597,
CENPF, RGS20, DACT3, FOXC1, TRABD2A, ASB5, CTDSPL2, ZNF117, MXRA5, SHB, PRSS37, SCIN, SAMD4B, UPF2, SLC39A2, HDAC3, TENT4A, PIH1D2, TMEM258, VAV1, GAP43, NPC2, B4GALT4, LRSAM1, CMTM7,
CEACAM16, OASL, CTDP1, REST, RSBN1L, BCAN, AAMDC, CEP20, CYBC1, UBE2J1, CNNM2, KLHL15, EEFSEC, RNF123, RPL17-C18orf32, SUGCT, FH, UBE2Q2, EPS15, NFE2, OS9, CLGN, FAU, PTPN11, UBALD2,
NAGPA, HOOK3, CIC, KIF14, PCBP1, DCLK1, LINC02915, GIGYF2, SRSF1, C19orf18, MBD3, ATP6V1E1, PATL1, CCDC80, ALPL, P2RY14, IRAG1, KCTD15, FABP5, HMGA2, FOXP1, RBM26, YDJC, ARMC6, TTC9,
NRSN1, VLDLR, PEX2, CORO2B, TEKTIP1, OCLN, CNOT2, UGGT2, LYLDT1, CNOT9, DDX3Y, ODF2, DDI2, FP15737, ABCG4, SMPDL3A, IL15RA, PRR18, CCNC, EFTUD2, TGFBRAP1, SIK3, USPL1, MAP3K8, MORN4,
UBE2B, TOMM6, PFAS, COL9A3, ARFIP1, ETFRF1, ATP10A, AJAP1, FAAH, BCL6, CREB3L4, CLPSL2, PAGR1, FOXRED2, MOGAT3, SYNE1, FHL1, MTCH2, GPATCH2, NXN, BTK, WAC, ETS2, IQCK, EVX2,
TMEM150A, PEAR1, MYORG, MTX1, CLDN15, LST1, TSHZ2, GCNT2, ZNF90, CCDC97, ZDHHC13, IL24, MAP3K5, CREB3L3, SCRT1, JAK2, DHCR7, AGGF1, HEXIM1, TUFM, SYNPO2, GALNT3, GGA2, MAP2K6, DCAF8,
CXCL10, ACAP2, ANKRD11, CDC16, ADH1B, VWF, LRRC10, LOC152586, HDDC2, SPRR1A, PAQR7, IL36RN, CA6, EIF2B4, ZFP41, PSMG3, ARL1, DENND1B, MARCHF11, SRCAP, MRPL39, CD8A, ICE1, IP6K1, DDX24,
ATE1, MAPRE3, GK, ADGRF3, SH2D5, ACTL6A, ARSA, OR56B1, TMEM268, SCN7A, AADAC, A2M, ZC3H7B, SLC35A5, BPNT1, CHMP5, ORC1, MVD, HERC3, RIBC1, ZNF662, STC1, RAC1, CDK15, MBD3L2,
RUBCNL, TAMALIN, RPH3A, ZNF169, NIT2, FAHD2A, PNLDC1, NXPE2, C19orf12, ANKRD13B, FAM107A, DEK, ALB, SLURP1, ZNF232, CXorf65, SOX9, ZNF750, IDH2, TRMT61A, RIPK3, SRCIN1, BOD1L1, PI16, EPM2AIP1,
CCS, NDUFS6, ANO2, DNLZ, WIPF2, SAMSN1, MAP3K11, KRTAP9-2, OSBPL2, EFHD2, RHPN2, PHF11, STARD6, MIOS, SULT1A4, CCIN, TCF20, SLC31A2, CNDP2, TAOK3, OR4M2, WNT4, NUDT16L1, SART1, ATG4D,
Q9P1G6, RPL39, NAIF1, HM13, DNAJC28, NDUFA11, ATP6AP1L, CACFD1, THBS2, SCG3, LY6S-AS1, CARMIL3, PGRMC2, PCCB, BHLHA9, ZBTB6, CDC42BPG, ALKAL1, CEP72, NIT1, PREPL, DENND4A, UROS, PPRC1, AURKC,
TRAK2, SRP54, KIF18A, REN, RALA, CX3CR1, FRMD8, TMEM14EP, UQCRH, HSDL1, MOSPD2, PLPP4, MRPL35, SCAMP3, CHST12, NKX1-1, TXNDC5, SMU1, HSD17B10, AKR1C4, HDHD3, OGFOD2, CBX7, ADCY2, SPAG9,
TCERG1L, NTSR2, NDUFS7, ZNF669, FAM50A, PRNT, OCA2, TPD52L1, MAPKAPK2, STARD3, DHX15, KRT24, METTL5, FRY, IK, SLC75A1, AP2A1, RBM41, KCNN2, ATF7, ZNF790, RIMS1, ANP32E, CMTM1, LPAR1,
UBE2E1, SERPINE1, SLC26A4, MRPL58, VWA5B2, CDK4, STK11IP, PIP5KL1, LRIG3, TMEM147, CISD1, BLK, NANOS3, CDC42BPA, IGSF21, HACD3, SIGLEC9, SERPINA1, POGLUT2, SRPK1, CLBA1, PGBD4, OLFM2, AGA, RANBP3L,
MOB3C, COTL1, PYURF, FAM169A, LMO3, SIT1, SOX30, SREBF2, TTLL2, RIT2, LSM4, POGK, SLC19A3, USP9X, PDCD7, MCCC1, FTH1, TELO2, DTD1, TACO1, GRIK3, ZCCHC3, MARCHF9, ENOSF1, ZBED2,
RAB28, MKS1, URB2, RGS7BP, SLC22A2, PRG4, BBS9, PAQR9, FAM3C, AMD1, ING1, E7ENT1, MSR1, ZP3, PLEKHH2, PHOSPHO2, COL4A2, FAM218A, SIDT2, TMEM26, C3orf49, DDC, SLC22A4, RTL3, MRPL48,
NFKBIA, UTP4, TCHH, DNASE1, RP2, TSPAN14, ARSD, TRIM35, NLRP13, HPRT1, CDC73, CD63, LRRC38, IGFBP3, TTC21B, ARMCX5, KRT82, IFFO1, CXCR1, LIN7A, HAS3, TOB1, PLCE1, F8, KLHL24,
HBQ1, B4DNW2, ELOC, ERLIN1, LMBR1L, ECE2, GSE1, ATP5MC1, ZSCAN23, GPRIN1, PGAP3, EHBP1L1, KRT26, CLDN12, MRTFA, MED17, EEF2, SYNJ2, PYCR3, TMEM151A, SCD, ZZEF1, FBXO4, RGS2, GLS2,
SLC30A5, SLFN12L, RPL13, PRR15L, TSLIG1, LOC100288336, ATF5, SFT2D2, TRIM29, ADAM10, ETV1, ZNF230, BTBD8, AMPD3, SYT10, RHOJ, KRT71, RAB15, ZNF394, METTL22, TAOK2, SPX, U2AF1L4, RTKN2, MAN1B1,
RFXAP, MARCHF3, AP1S1, ADIPOR1, CCDC90B, DTX3, DRP2, SERTAD3, TOE1, IGF2R, PLA2G5, AVIL, RCC2, CAMKK2, GPR4, OVGP1, MTMR7, ZIC3, RAB3C, FRAT2, LINC02871, MMP26, Q6ZVU4, PTS, RHBDF2,
LAMP1, C11orf65, APEH, TRIM49C, KCNJ16, AMT, PRPF31, RBM15, OTOA, MSTN, THAP12, AGBL4, OTC, PBX1, LOC389603, TLNRD1, CHST2, ARL6IP6, IRF9, CAVIN1, SLC1A4, ARSF, MSANTD4, GLI2, RBBP7,
FRAT1, TMEM14B, RABL3, IFIT2, KIAA0319L, PCMTD1, RALY, CAPN2, SPINK6, LRRC32, ZNF18, C11orf87, GFPT2, H2AP, PGBD2, SNRPF, DROSHA, AARS1, KLHL12, IL10RA, CCAR1, NMI, LANCL3, KBTBD7, GJB5,
ZCCHC17, PLGLB1, SLC25A18, CACNA2D2, MIGA2, PCK2, SLCO2A1, CATSPER2, HNRNPUL2, ASNSD1, SAA4, ALOX12, LOXL3, TRA2B, NXF5, IL32, VAMP4, AKAP11, MAGEA4, Q6ZUH9, Q6ZP70, PVRIG, GPATCH2L, OR52I2, WTAP,
SLC38A11, GPAM, ANKMY1, LIMA1, RPS23, CBLC, PCDHB11, MAGEF1, SDHD, SOD2, SLC43A3, NPRL3, FANCE, ARV1, KLHL35, BSPRY, RABEPK, ZBBX, C19orf81, MNMIP1, MYO10, MYO15A, STIMATE-MUSTN1, CMAS, ANKRD45,
UBQLN4, TRIM44, GYPA, CFLAR, B3GALT6, ANKRD35, B4DUG6, ARFGAP2, TSSC4, OSBP2, CGGBP1, DHX32, STAC, SYNDIG1L, KIF16B, ARHGEF10L, SMIM23, ZNF347, LMF1, BCL7A, RPS6KA4, ARL14, TMEM182, SUOX, PARVB,
AUNIP, ANKRD34C, XAF1, S100A11, NR2C2AP, NEUROD2, FRMD3, NEK8, NUDT14, CUEDC2, AKR1C8, SLC2A8, IQUB, MEF2C, GJA4, FRZB, THBS4, NEUROD6, GNB1, DNAJB2, EIF1AD, KCNJ4, NUMBL, DCLRE1C, EPB41L2,
FTMT, NECAB2, STAMBP, MRFAP1, MCTP1, STIM1, OXER1, HSPA12B, TLR1, FASTK, ZNF304, NUFIP1, SH2D7, FMR1, AGO3, RECK, PCDH1, TAF10, F8A2, IL33R, DPYSL4, MIER2, TSPAN18, ZNF384, TP73,
BTN3A2, PEX14, ZNF141, SLC30A3, MARVELD2, XRCC4, FBXW9, BRD7, CA14, CTTNBP2NL, ANXA2R, ESYT1, PANK2, CELSR2, SCX, MMADHC, ZNF580, CSMD1, CPN1, PUSL1, ALG1, DRC7, ZNF256, KLKB1, STX10,
EMCN, TP53I13, MOV10, ENO2, GLB1L3, XPNPEP2, PLA2G3, WDR35, ZNF839, ADH5, ANKRD12, LIG3, RAB14, MTA2, CLUL1, NEFH, COMMD4, RGS4, SNRNP35, WFDC10A, NOC2L, THRB, FAM78B, KLHL26, SHLD2,
MRPL43, RNF31, SMAD7, C12orf43, SESTD1, PDIA2, RAB24, JUND, B9D2, ID2, SLC9A6, AQR, FXYD5, MEAK7, CDK6, ADPGK, FAM153CP, BEND5, SSR3, ZNF470, FOXP2, YPEL2, WNK1, POLR2F, NCOA6,
NHLRC1, CNIH2, OBSCN, GKAP1, KRTCAP2, FAM174A, FYTTD1, BIN3, MCIDAS, HNRNPL, CLIC6, DEUP1, GOLGA5, TMEM208, ALDH16A1, CDYL2, RPRD1B, SV2B, ZNF781, DIS3L2, PCDHB5, TATDN1, SLC19A1, VPS72, MMP25,
YARS2, ATP5ME, GPR153, HELQ, HSPA8, B1AKH7, SHANK2, MTAP, RARRES1, ZNF282, MRFAP1L1, AQP1, TMEM33, OSTM1, FAM76B, ATP13A2, FIG4, PEAK1, GOLGA6A, ERLIN2, COXFA4, NADK2, PSMG4, VILL, DIPK2B,
MRPL14, GABRB3, ZNF583, GABRA6, JRKL, ABHD15, NID2, SPRYD4, GNB3, S100A4, OSGIN1, CAV1, LSM7, GPR161, ZIK1, CASKIN1, OR6B3, RHOB, C21orf140, CALU, LRIT2, PPIAL4G, AGBL3, SGCB, ESYT3,
RAD54L2, TMEM52B, GPR160, ABI3BP, B3GNT8, AKAP10, RBM4B, MAGEE2, ZNF706, VIPAS39, MEGF8, ZCCHC4, GRIN3A, BTN2A2, RHOBTB3, ZNF443, OBSL1, TFDP1, CWH43, DNM1L, EMID1, PRPF40A, MARCHF5, ARK2C, PDLIM4,
PIP4K2A, RAB5A, KCNA3, ZNF268, GTF2A1, HMMR, MRPL51, ANAPC16, UBE3D, DCAF8L1, COL13A1, SBSPON, TUBAL3, ZNF317, MRPS33, SLC22A7, GSTM4, GRB10, ME3, ZNF570, RELT, GFUS, CDCP1, LRRC20, GNAL,
EXOC8, IGDCC3, AIM2, RNF114, UNC119B, ACAP3, MRM2, GLCCI1, QDPR, PRSS53, AXIN2, ENTPD8, TMEM18, PPHLN1, OLFML3, TMEM242, PTGDR2, HP1BP3, METTL2A, TSHZ3, EN1, YPEL3, ADCY8, THOC1, TMEM219,
ZBTB32, COX4I1, TSEN54, EPHX2, PARP12, TMEM123, CNKSR2, GADD45B, TOM1, LAD1, FCGR1BP, TENM3, NNT, SLC5A11, LRRC27, NKD2, BNIP3, THRAP3, CORO7-PAM16, UBE4B, LRRN4, ASIC1, KLRG2, ZSCAN5C, NXPH4,
SLC18A2, NRBP1, SLC26A6, SERTM1, REXO4, BIRC3, NECTIN3, ADGRF4, MAGOH, SRMS, HOXB3, AMIGO2, CCND2, TM4SF18, STK16, PAXBP1, GPALPP1, CAVIN3, GAB1, HNRNPH3, WIPF3, PCDH7, GRM3, CCL19, ECT2,
IQCB1, CDKL1, HRH1, CHMP6, RFC1, CRHBP, ALDH1L2, OR10S1, ADAT2, STX5, OTOP1, NOLC1, DCST1, APOL6, ATP6V1B2, CLEC4C, C11orf96, SREBF1, BORCS7, ABCC8, PSKH1, EHF, EPAS1, KRR1, PITPNM1,
CCM2, MYL12A, ELAPOR2, BIN2, ZNF485, ELL, ZBTB24, NECTIN1, IHH, UBLCP1, MRPL50, VAPB, MAP3K20, RER1, MYL9, CTF1, APOLD1, CEACAM21, TMEM35A, SLC1A6, SHISA2, PLEKHH3, ZNF430, LYPD6B, RGL3,
ZNF682, TM6SF1, ARRB2, SAXO1, CHCHD4, SERPINF1, LUM, ERBIN, TXNL1, ASIC2, ZC3H3, SPRING1, TATDN3, MICAL1, CD164, TRAPPC5, PLK5, HSPD1, RPLP1, SLC7A14, CCDC3, SPATS2, TUBA8, HEPACAM2, CLSTN3,
PNCK, SPATA21, FAM185A, ZFP69, BLTP3B, ZNF142, OPRL1, TMEM60, RPA1, TRAPPC13, IGFBP7, FAM76A, RASGRP3, LDLR, TSC22D1, PDZRN4, PSMB6, WDR86, HOXB6, MTMR11, MRPL47, FGFR3, ANKRD16, EPHX4, CDCA2,
MYMK, CPB1, GATC, CNN2, SCAND3, H2BC21, RIMS4, ITPRID2, ABCG2, TRIM66, ADAM17, EID2, BRF1, MRPS11, C4orf50, CAMK2N2, IQGAP1, PPA1, ZUP1, CFAP141, ARHGEF26, PSMD14, TRMT44, RPSA, SOX5
